3'-phosphoadenosine 5'-phosphosulfate transmembrane transporter activity
Canis lupus familiaris, Gene Ontology annotations

Enables the transfer of 3'-phosphoadenosine 5'-phosphosulfate, a naturally occurring mixed anhydride synthesized from adenosine 5'-phosphosulfate, from one side of a membrane to the other.

Identifier: GO:0046964
Synonyms: 3'-phosphoadenosine 5'-phosphosulphate transporter activity; adenosine 3'-phosphate 5'-phosphosulfate transmembrane transporter activity; PAPS transporter activity
Parent terms: is a adenine nucleotide transmembrane transporter activity; is a purine ribonucleotide transmembrane transporter activity; is a sulfur compound transmembrane transporter activity
Aspect: molecular function
Evidence codes: IBA biological aspect of ancestor; IEA electronic annotation

Genes annotated directly (2):
- SLC35B2 (solute carrier family 35 member B2): enables, IBA; IEA
- SLC35B3 (solute carrier family 35 member B3): enables, IEA
